# Heroin Dependence

Organism: Homo sapiens
Source: DisGeNET, all sources
Class: Mental or Behavioral Dysfunction

Score 0.3 or more (9):
DRD2, OPRM1, BDNF, NGF, POMC, GABRA2, LEP, ADIPOQ, RETN

Score 0.1 to 0.3 (11):
- SLC6A3 (solute carrier family 6 member 3)
- DRD1 (dopamine receptor D1)
- OPRK1 (opioid receptor kappa 1)
- DRD3 (dopamine receptor D3)
- ABAT (4-aminobutyrate aminotransferase)
- FAS (Fas cell surface death receptor)
- PENK (proenkephalin)
- ANKS1B (ankyrin repeat and sterile alpha motif domain containing 1B)
- CCDC42 (coiled-coil domain containing 42)
- CTNNA2 (catenin alpha 2)
- AGBL4 (AGBL carboxypeptidase 4)

Score below 0.1, mostly text-mined (80):
- DRD4 (dopamine receptor D4)
- OPRD1 (opioid receptor delta 1)
- MAOA (monoamine oxidase A)
- ANKK1 (ankyrin repeat and kinase domain containing 1)
- ALDH2 (aldehyde dehydrogenase 2 family member)
- COMT (catechol-O-methyltransferase)
- PDYN (prodynorphin)
- SLC6A4 (solute carrier family 6 member 4)
- HTR3B (5-hydroxytryptamine receptor 3B)
- AUTS2 (activator of transcription and developmental regulator AUTS2)
- CDK5 (cyclin dependent kinase 5)
- CSNK1E (casein kinase 1 epsilon)
- FKBP5 (FKBP prolyl isomerase 5)
- GRIN2A (glutamate ionotropic receptor NMDA type subunit 2A)
- HTR2A (5-hydroxytryptamine receptor 2A)
- ZNF804A (zinc finger protein 804A)
- STIN2-VNTR
- SERPINA3 (serpin family A member 3)
- ADH1B (alcohol dehydrogenase 1B (class I), beta polypeptide)
- CEBPG (CCAAT enhancer binding protein gamma)
- CNR1 (cannabinoid receptor 1)
- CRHBP (corticotropin releasing hormone binding protein)
- CRHR1 (corticotropin releasing hormone receptor 1)
- CRHR2 (corticotropin releasing hormone receptor 2)
- DBH (dopamine beta-hydroxylase)
- DLG4 (discs large MAGUK scaffold protein 4)
- EEF1A2 (eukaryotic translation elongation factor 1 alpha 2)
- ELK3 (ETS transcription factor ELK3)
- ENO2 (enolase 2)
- EPHB1 (EPH receptor B1)
- F2R (coagulation factor II thrombin receptor)
- FAAH (fatty acid amide hydrolase)
- FOXO1 (forkhead box O1)
- GABRB2 (gamma-aminobutyric acid type A receptor subunit beta2)
- GABRB3 (gamma-aminobutyric acid type A receptor subunit beta3)
- GAD1 (glutamate decarboxylase 1)
- GALR1 (galanin receptor 1)
- GDNF (glial cell derived neurotrophic factor)
- GLRA1 (glycine receptor alpha 1)
- GRK5 (G protein-coupled receptor kinase 5)
- GRIN2B (glutamate ionotropic receptor NMDA type subunit 2B)
- GRM2 (glutamate metabotropic receptor 2)
- GRM3 (glutamate metabotropic receptor 3)
- HNRNPH1 (heterogeneous nuclear ribonucleoprotein H1)
- HNRNPH2 (heterogeneous nuclear ribonucleoprotein H2)
- HTR1B (5-hydroxytryptamine receptor 1B)
- HTR3A (5-hydroxytryptamine receptor 3A)
- MC2R (melanocortin 2 receptor)
- NR3C2 (nuclear receptor subfamily 3 group C member 2)
- MUSK (muscle associated receptor tyrosine kinase)
- NCAM1 (neural cell adhesion molecule 1)
- NPY1R (neuropeptide Y receptor Y1)
- NTF3 (neurotrophin 3)
- NTF4 (neurotrophin 4)
- NTS (neurotensin)
- NTSR1 (neurotensin receptor 1)
- ABCB1 (ATP binding cassette subfamily B member 1)
- MAPK8 (mitogen-activated protein kinase 8)
- RAPSN (receptor associated protein of the synapse)
- SLC6A2 (solute carrier family 6 member 2)
- TERC (telomerase RNA component)
- TPH1 (tryptophan hydroxylase 1)
- MPDZ (multiple PDZ domain crumbs cell polarity complex component)
- RGS9 (regulator of G protein signaling 9)
- PER3 (period circadian regulator 3)
- BRSK2 (BR serine/threonine kinase 2)
- LRRFIP1 (LRR binding FLII interacting protein 1)
- CLOCK (clock circadian regulator)
- SIRT1 (sirtuin 1)
- SAGE1 (sarcoma antigen 1)
- FLAD1 (flavin adenine dinucleotide synthetase 1)
- ZNF611 (zinc finger protein 611)
- GRIN3A (glutamate ionotropic receptor NMDA type subunit 3A)
- GRIN3B (glutamate ionotropic receptor NMDA type subunit 3B)
- ANTXR2 (ANTXR cell adhesion molecule 2)
- TPH2 (tryptophan hydroxylase 2)
- OR2AG1 (olfactory receptor family 2 subfamily AG member 1)
- MIR155 (microRNA 155)
- BDNF-AS (BDNF antisense RNA)
- TPTEP2-CSNK1E (TPTEP2-CSNK1E readthrough)

UMLS: C0019337
